Organism: Homo sapiens
Source: Harmonizome dataset NURSA Protein Complexes
Set type: protein complex
Association: protein-protein complex associations by identification of protein in complex recovered using IP-MS
Measurement: protein complex by immuno-precipitation followed by mass spectrometry

Genes (425):
AARS1, ABCF1, ACTB, ACTBL2, ACTC1, ACTG1, ACTG2, ACTL6A, ACTN4, AHCTF1, AHNAK, AIMP1, AIMP2, ALDOA, ALYREF, ANAPC1, ANAPC7, ANLN, ANP32A, ANXA1, ANXA2, API5, ARFGAP3, ARHGEF6, ASF1A,
ASNS, B3GLCT, BAG6, BARD1, BCAS2, BLM, BLVRB, BORCS5, BRD2, CALR, CASP14, CBR1, CCAR1, CCAR2, CCDC6, CCNT1, CCT2, CCT3, CCT4, CCT5, CCT6A, CCT7, CCT8, CDC16, CDC23,
CDC27, CDC5L, CDSN, CENPE, CFL1, CKAP5, CLASP2, CLIC1, CLTC, CLTCL1, CNOT1, COPZ1, CRBN, CSTA, CTNNBL1, CTTNBP2NL, CUL2, CUL4A, CUL5, CWC15, CYFIP1, DARS1, DAXX, DBT, DCD,
DDB1, DDX17, DDX23, DDX39A, DDX3X, DDX3Y, DDX46, DDX5, DHX15, DHX38, DIAPH1, DIDO1, DLAT, DLD, DLST, DNAH5, DNM2, DSG1, DSP, DYNC1H1, DYNC2H1, EEA1, EEF1A1, EEF1A2, EEF1B2P3,
EEF1D, EEF1E1, EEF1G, EEF2, EFCAB5, EFTUD2, EIF1AX, EIF2S1, EIF2S3, EIF4A1, EIF4A2, EIF4A3, EIF5, EIF5B, ELOB, ELOC, EMG1, ENO1, ENO3, EPRS1, ERCC4, ERO1A, EWSR1, FASN, FBXO28,
FEN1, FIP1L1, FLNA, FLNB, FNBP4, FRYL, FUBP3, GANAB, GAPDH, GARS1, GIT1, GLO1, GPI, GPSM1, GTF2I, GTF3C2, GTSE1, H1-1, H2AC8, H2BC10, HCFC1, HDAC1, HDAC2, HERC6, HLTF,
HMCN1, HNRNPA1, HNRNPA2B1, HNRNPF, HNRNPK, HNRNPM, HNRNPR, HNRNPU, HRNR, HSP90AA1, HSP90AB1, HSP90B1, HSPA1B, HSPA1L, HSPA2, HSPA4, HSPA4L, HSPA5, HSPA6, HSPA8, HSPB1, HSPH1, IARS1, IGFBP3, IKBKG,
INTS1, IQGAP1, KARS1, KIF18A, KIF23, KPNB1, LACRT, LARS1, LCN1, LDHA, LDHB, LMNA, LRRC10, LTBP1, LYZ, MAD1L1, MAD2L1, MAGED2, MAML3, MAP6, MARS1, MATR3, MCM4, MDC1, MKI67,
MOB4, MRE11, MSH6, MTPN, MYL6, MYPN, NACA, NAT10, NCOR1, NCOR2, NDE1, NDRG1, NEDD1, NOLC1, NONO, NPM1, NR1H3, NUDT21, NUMA1, NUP107, NUP133, NUP153, NUP160, NUP43, NUP85,
NUP98, OGDH, OSBPL3, P4HA1, P4HB, PARP1, PCBP1, PCBP2, PCBP3, PCMT1, PCNA, PCYT2, PDHA1, PDHB, PDHX, PDIA6, PEBP1, PFKP, PFN1, PGAM1, PGK1, PHF8, PHGDH, PKM, PKP3,
PLIN3, PLOD1, PLOD3, PLRG1, POLD2, POLDIP3, POLR1A, POLR1B, POLR1C, POLR1F, POLR1G, PPIA, PPIB, PPP1CC, PPP2CA, PPP2CB, PPP2R1A, PPP4C, PPP4R2, PPP4R3A, PPP4R3B, PQBP1, PRC1, PRDX1, PRDX2,
PRDX6, PRKCSH, PRKDC, PRPF19, PRPF3, PRPF4, PRPF40A, PRPF6, PRPF8, PSMA2, PSMA6, PSMB1, PSMB3, PSMB4, PSMB5, PTBP1, PUF60, PURB, QARS, RAB33B, RACGAP1, RAD50, RAN, RANBP2, RANBP9,
RARS1, RASAL2, RAVER1, RBM25, RBM39, RBP7, RFC1, RFC2, RFC3, RFC4, RIF1, RPL11, RPL13, RPL22, RPLP0, RPLP2, RPRD2, RPS27A, RPS3, RRM2, RUVBL2, S100A6, S100A7, S100A8, S100A9,
SART1, SEC16A, SEPTIN2, SEPTIN7, SEPTIN9, SERPINB13, SERPINB3, SERPINB6, SET, SF3B1, SF3B2, SF3B3, SFN, SFPQ, SHCBP1, SIN3A, SKP1, SLC4A1AP, SLX4, SMARCC2, SMC1A, SMC3, SNRNP200, SNRNP40, SNRPB2,
SNRPD1, SNRPD2, SNRPD3, SNRPE, SNRPF, SNRPN, SPO11, SPTAN1, SPTBN1, SQSTM1, SRP14, SRP9, ST13, STIP1, STRN, STRN3, STRN4, SYDE2, SYMPK, TAGLN3, TARDBP, TBL1XR1, TBL3, TCOF1, TCP1,
TFIP11, TIPRL, TKT, TLN1, TNRC6A, TOP1, TOP2A, TOP2B, TOP3A, TP53BP1, TPD52L2, TPI1, TPR, TPX2, TRIM21, TRIM28, TRIP13, TRRAP, TTC9, TUBA1B, TUBA1C, TUBA3E, TUBB, TUBB2A, TUBB3,
TUBB4B, TUBB6, TUBGCP3, U2AF2, UBA1, UBA52, UBE2K, UBR5, UGDH, VARS1, VIM, VWA5A, WBP11, WDR26, WDR36, WDR82, XPO1, XRCC6, YARS1, YWHAE, YWHAG, YWHAQ, YWHAZ, ZNF395, ZNF609

Gene list: BL3118 (PPP4R2)
